Organism: Homo sapiens
Source: DGIdb

Targets (7):
- ALPL (alkaline phosphatase, biomineralization associated): PharmGKB
- ATP5F1E (ATP synthase F1 subunit epsilon): PharmGKB
- CERS6 (ceramide synthase 6): PharmGKB
- EYA4 (EYA transcriptional coactivator and phosphatase 4): PharmGKB
- HLA-E (major histocompatibility complex, class I, E): PharmGKB
- KLRD1 (killer cell lectin like receptor D1): PharmGKB
- TNF (tumor necrosis factor): inhibitor; ChEMBL, TEND, TTD, TdgClinicalTrial

Compound: CERTOLIZUMAB PEGOL
